Gene set: dendrite terminus
Species: Homo sapiens
Database: Harmonizome dataset COMPARTMENTS Curated Protein Localization Evidence Scores
Description: A structure at the distal end of a dendrite adapted to carry out a specific function, e.g. dendriole. (Gene Ontology, GO_0044292)
Set type: cellular component
Association: protein-cellular component associations by integrating evidence from manual literature curation
Measurement: association by literature curation

Genes (10):
CDKL5, COBL, IFT20, IFT57, IFT52, MAPK8IP1, RGS11, SLC32A1, RGS7, PTCH1
